Compounds and their targets, Probes & Drugs
Organism: Homo sapiens

PD231612: TSHR (biochemical pActivity 5.2); LEF (biochemical pActivity 5.7); NS1 (biochemical pActivity 5.55)
WAY-340319: TSHR (biochemical pActivity 5.3)
Monomethyl glutarate: TSHR (biochemical pActivity 5.3)
PD227202: TSHR (biochemical pActivity 5.3)
WAY-302934: TSHR (biochemical pActivity 5.3); ALDH1A1 (biochemical pActivity 4.4)
CL-406115: TSHR (biochemical pActivity 5.3); AMPC (biochemical pActivity 5.3)
trans-Aconitic acid: TSHR (biochemical pActivity 5.3); FBA (biochemical pActivity 4.9); KDM4E (biochemical pActivity 4.4)
BROMOACETIC ACID: TSHR (biochemical pActivity 5.3); PTGS1 (inhibitor); PTPN1 (covalent)
WAY-384716: TSHR (biochemical pActivity 5.3); USP2 (biochemical pActivity 5.3)
WAY-643452: TSHR (biochemical pActivity 5.4)
WAY-332267: TSHR (biochemical pActivity 5.4)
D-NG-nitro-arginine: TSHR (biochemical pActivity 5.4)
PD241303: TSHR (biochemical pActivity 5.4)
PD231471: TSHR (biochemical pActivity 5.4); ALDH1A1 (biochemical pActivity 5.15)
PD228927: TSHR (biochemical pActivity 5.4); AMPC (biochemical pActivity 4.45)
WAY-277880: TSHR (biochemical pActivity 5.4); AMPC (biochemical pActivity 5.85); RECQL (biochemical pActivity 5.8)
Pyridine-2,4,6-tricarboxylic acid: TSHR (biochemical pActivity 5.4); HIF1A (biochemical pActivity 5.3)
WAY-326571: TSHR (biochemical pActivity 5.4); HSD17B10 (biochemical pActivity 5.4)
WL-390968: TSHR (biochemical pActivity 5.4); HTT (biochemical pActivity 4.45)
METHYL SALICYLATE: TSHR (biochemical pActivity 5.4); LMNA (biochemical pActivity 6.1); TRPA1 (activator, agonist)
WAY-347423: TSHR (biochemical pActivity 5.4); SMN1 (biochemical pActivity 5.5)
PD226760: TSHR (biochemical pActivity 5.4); SMN1 (biochemical pActivity 7.7); TGR (biochemical pActivity 4.4)
WAY-628723: TSHR (biochemical pActivity 5.5)
WAY-303889: TSHR (biochemical pActivity 5.5); ALDH1A1 (biochemical pActivity 4.4)
WAY-311964: TSHR (biochemical pActivity 5.5); ALDH1A1 (biochemical pActivity 4.6); NPSR1 (biochemical pActivity 4.8)
PD227019: TSHR (biochemical pActivity 5.5); ALDH1A1 (biochemical pActivity 5.1)
Metanilic acid: TSHR (biochemical pActivity 5.5); HSD17B10 (biochemical pActivity 4.4); ALDH1A1 (biochemical pActivity 4.4)
WAY-225460: TSHR (biochemical pActivity 5.5); HTT (biochemical pActivity 4.45)
PD230957: TSHR (biochemical pActivity 5.5); SMN1 (biochemical pActivity 6.15)
TECNAZENE: TSHR (biochemical pActivity 5.6)
cis-urocanic acid: TSHR (biochemical pActivity 5.6); CYP3A4 (biochemical pActivity 6.6)
PD233833: TSHR (biochemical pActivity 5.6); SMN1 (biochemical pActivity 4.45)
TRIETHYL PHOSPHATE: TSHR (biochemical pActivity 5.7)
STYRENE: TSHR (biochemical pActivity 5.7); ALDH1A1 (biochemical pActivity 4.4)
WAY-347792: TSHR (biochemical pActivity 5.7); FTL (biochemical pActivity 4.4)
D-tartaric acid: TSHR (biochemical pActivity 5.8)
PD008270: TSHR (biochemical pActivity 5.8); E (biochemical pActivity 4.25)
BORIC ACID: TSHR (biochemical pActivity 5.8); LMNA (biochemical pActivity 7.35)
ASPARTAME: TSHR (biochemical pActivity 5.8); TAS1R2 (agonist); TRPV1 (inducer)
CHLOROPICRIN: TSHR (biochemical pActivity 5.8); TRPA1 (activator; biochemical pActivity 6.7)
